# neuron projection morphogenesis

Organism: Danio rerio
Source: Gene Ontology annotations
Aspect: biological process
Evidence codes: IBA biological aspect of ancestor; IEA electronic annotation; IMP mutant phenotype; ISS sequence or structural similarity

The process in which the anatomical structures of a neuron projection are generated and organized. A neuron projection is any process extending from a neural cell, such as axons or dendrites.

Genes annotated directly (18):
- inab (internexin neuronal intermediate filament protein, alpha b): acts upstream of or within, IMP PMID:24533123
- nup50 (nucleoporin 50): acts upstream of or within, IMP PMID:36670122
- wfs1b (Wolfram syndrome 1b (wolframin)): acts upstream of or within, IMP PMID:34650143
- dnm1a (dynamin 1a): acts upstream of or within, IMP PMID:37031448
- mgat1b (alpha-1,3-mannosyl-glycoprotein 2-beta-N-acetylglucosaminyltransferase b): acts upstream of or within, IMP PMID:39189261
- nyap2b (neuronal tyrosine-phosphorylated phosphoinositide-3-kinase adaptor 2b): involved in, IEA; IBA
- cad (carbamoyl-phosphate synthetase 2, aspartate transcarbamylase, and dihydroorotase): acts upstream of or within, IMP PMID:24280100
- bmp7b (bone morphogenetic protein 7b): involved in, IEA
- chd7 (chromodomain helicase DNA binding protein 7): acts upstream of or within, IMP PMID:29660852
- sned1 (sushi, nidogen and EGF-like domains 1): involved in, IEA
- trappc9 (trafficking protein particle complex subunit 9): acts upstream of or within, IMP PMID:37416774
- nckap1 (NCK-associated protein 1): acts upstream of or within, IMP PMID:24371087 | involved in, IBA
- wfs1a (Wolfram syndrome 1a (wolframin)): acts upstream of or within, IMP PMID:34650143
- shtn1 (shootin 1): involved in, ISS; IBA
- nyap2a (neuronal tyrosine-phosphorylated phosphoinositide-3-kinase adaptor 2a): involved in, IEA; IBA
- pcdh18b (protocadherin 18b): acts upstream of or within, IMP PMID:24371087
- espn (espin): acts upstream of or within, IMP PMID:31002663
- srgap2 (SLIT-ROBO Rho GTPase activating protein 2): involved in, ISS

Genes annotated directly: involved in, IBA (15):
cntnap1 dbnlb myo16 ngfa ngfb ntf3 ntf4 pacsin1a pacsin1b ppp1r12a sgk1 sgk2b si:ch211-195b13.1 si:dkey-40c11.2 zmp:0000001167

Further genes annotated to more specific terms (272):
abitram, adcy1b, ahi1, alcama, alcamb, als2a, anos1a, apc, aplp1, aplp2, arhgef25a, arhgef25b, arnt2, atl1, bicd1a, brsk2b, bsg, btbd3a, btbd3b, capn1a, ccdc80l1, ccl33.3, ccl39.2, cdh11, cdh2,
cdk5r1b, celsr1a, celsr1b, celsr3, chodl, chrna1, chst11, clstn1, cntn1a, cntn3a.1, cntn3a.2, cntn3b, col15a1b, col19a1, col4a5, col4a6, col6a2, col6a3, col6a4a, coro1a, cpsf1, ctnna2, cyfip1, dagla, dcc,
dchs1a, disp1, dpysl2b, dpysl3, draxina, draxinb, dscamb, dscaml1, dusp26, dzip1, e2f7, e2f8, efna2a, efna3a, efna4, efna5a, efna5b, efnb2a, efnb3a, elavl4, elp3, emilin1a, en1a, en2a, enah,
epha4l, ephb1, ephb2b, ephb3a, etv5b, evla, ext2, extl3, fam53b, fezf2, fgf19, foxc1a, fus, fzd3a, gap43, gba2, gdf6a, gemin2, gli1, grnb, hdc, her4.2, her4.3, her4.4, her4.5,
hmgn1b, htr2ab, impact, isl1a, isl2a, isl2b, kalrna, kalrnb, katna1, kctd13, kif22, kif5c, kifbp, klc1a, l1camb, lama3, lamb1b, lamb2, lamb2l, lamb4, lamc1, lamc2, lamc3, lhx1a, lhx2b,
lhx9, llph, map1aa, map1sb, mapk3, mfn2, mmp25b, mst1ra, mst1rb, mycbp2, myo10l1, myo10l3, myo9ab, neo1a, neo1b, nexmifa, ngly1, nkx2.2a, nos1, notch1a, notch1b, notum2, npr1a, npr1b, nrn1a,
nrn1la, nrp1a, nsfa, ntn5, ntng1a, ntng2a, olfm1a, optn, plppr4a, plppr4b, pls3, plxna1a, plxna2, plxna3, plxna4, plxnb1a, plxnb1b, plxnb2a.3, plxnb2b, plxnb3, plxnc1, pnpla6, ppp1r8a, ppp4ca, prdm14,
prmt8b, ptch2, ptprfa, ptprfb, rapgef1a, rbm7, rbpms2a, rest, rgs4, robo1, robo3, robo4, ryk, scn8aa, scrib, sdk1b, sema3aa, sema3ab, sema3b, sema3c, sema3d, sema3e, sema3fb, sema4aa, sema4ab,
sema4bb, sema4d, sema4e, sema4f, sema4ga, sema4gb, sema5a, sema5ba, sema5bb, sema6ca, sema6d, sema7a, sfpq, shha, si:ch211-113g11.6, si:ch211-129c21.1, si:ch211-158d24.2, si:ch211-241e1.3, si:dkey-22o22.2, si:dkey-49n23.1, si:dkeyp-92c9.2, sim1a, slbp, slit3, slitrk1,
slitrk2, slitrk3b, slitrk4, slitrk5b, slitrk6, smn1, smo, snx27a, spast, srrm4, ssbp3a, ssna1, stat3, tardbpa, tenm1, tenm3, tenm4, thsd7aa, tlcd3ba, tmem106bb, tmem108, tmem184ba, tmem41b, tncb, tnn,
top2b, tppp2, trarg1a, trim46a, trim46b, trioa, trip4, uba1, ubap1, ulk2, unc5a, unc5da, usp33, vangl2, vasna, vaspb, vegfaa, vwa1, washc5, zdhhc17, zfyve26, zfyve27

Identifier: GO:0048812
Parent terms: is a plasma membrane bounded cell projection morphogenesis; part of neuron projection development
Child terms with annotated genes: axonogenesis (261); dendrite morphogenesis (9); dendritic spine morphogenesis (1); neuron projection guidance (166); neuron projection arborization (4); neuron projection extension (36)
